GO term: perinuclear theca
Species: Mus musculus
Database: Gene Ontology annotations
Description: A condensed cytoplasmic structure that covers the nucleus of mammalian spermatozoa except for a narrow zone around the insertion of the tail. It shows two distinct regions, a subacrosomal layer and, continuing caudally beyond the acrosomic system, the postacrosomal sheath. The perinuclear theca has been considered a cytoskeletal scaffold responsible for maintaining the overall architecture of the mature sperm head; however, recent studies indicate that the bulk of its constituent proteins are not traditional cytoskeletal proteins but rather a variety of cytosolic proteins.
Identifier: GO:0033011
Parent terms: is a cytoskeleton; part of perinuclear region of cytoplasm
Child terms with annotated genes: cytoskeletal calyx (4)
Aspect: cellular component
Evidence codes: IDA direct assay; IEA electronic annotation; ISO sequence orthology; ISS sequence or structural similarity

Genes annotated directly (16):
- Actrt1 (actin-related protein T1): located in, IDA PMID:35793634
- H2bl1 (H2B.L histone variant 1): located in, IDA PMID:35793634
- Actrt3 (actin related protein T3): located in, IDA PMID:35793634
- Actl9 (actin-like 9): located in, IDA PMID:35793634; ISS; IEA; ISO
- Ccin (calicin): located in, IDA PMID:35793634; IDA PMID:41169243; IEA; ISO
- Cylc2 (cylicin, basic protein of sperm head cytoskeleton 2): located in, IEA; ISO
- Wbp2nl (WBP2 N-terminal like): located in, IDA PMID:35793634; ISS PMID:17289678
- Fndc8 (fibronectin type III domain containing 8): located in, IDA PMID:41169243
- Actl7a (actin-like 7a): located in, IDA PMID:41169243; IEA; ISO
- Capza3 (capping actin protein of muscle Z-line subunit alpha 3): located in, IDA PMID:35793634
- Gsto2 (glutathione S-transferase omega 2): located in, IDA PMID:35793634
- Cypt1 (cysteine-rich perinuclear theca 1): located in, IEA
- Fabp9 (fatty acid binding protein 9, testis): located in, IDA PMID:35793634
- Cylc1 (cylicin, basic protein of sperm head cytoskeleton 1): is active in, IDA PMID:38573307 | located in, IDA PMID:35793634; IEA; ISO
- Capzb (capping actin protein of muscle Z-line subunit beta): located in, IDA PMID:35793634
- Actrt2 (actin-related protein T2): located in, IDA PMID:35793634

Genes annotated directly: located in, ISO (23):
Acadm, Afg3l2, Akt1, Ccdc66, Clpx, Cptp, Csnk2b, Cyb5r3, Dctn1, Dctn3, Dync2li1, Eml4, Faf1, Ift43, Kif20b, Mns1, Ndufs4, Psma6, Psmd10, Rap1gap2, Rbm5, Ttc8, Vps37a
